Conus anemone: curated Gene Ontology annotations
Source: UniProt-GOA
Evidence codes: EXP inferred from experiment

extracellular region (cellular component, GO:0005576)
- P0C1V8 (Alpha-conotoxin-like AnIC): located in, EXP PMID:14971903
- P0C1V7 (Alpha-conotoxin AnIB): located in, EXP PMID:14971903
